GO term: regulation of phospholipid biosynthetic process
Species: Bos taurus
Database: Gene Ontology annotations
Description: Any process that modulates the frequency, rate or extent of the chemical reactions and pathways resulting in the formation of phospholipids.
Identifier: GO:0071071
Synonyms: regulation of phospholipid anabolism; regulation of phospholipid biosynthesis; regulation of phospholipid formation; regulation of phospholipid synthesis
Parent terms: is a regulation of lipid biosynthetic process; is a regulation of phospholipid metabolic process
Regulates: regulates phospholipid biosynthetic process
Child terms with annotated genes: regulation of phosphatidylinositol biosynthetic process (3); negative regulation of phospholipid biosynthetic process (2); positive regulation of phospholipid biosynthetic process (8); regulation of 1-phosphatidyl-1D-myo-inositol 4,5-bisphosphate biosynthetic process (2); regulation of phosphatidic acid biosynthetic process (1); regulation of phosphatidylcholine biosynthetic process (1)
Aspect: biological process
Evidence codes: ISS sequence or structural similarity

Genes annotated directly (1):
- SCP2 (sterol carrier protein 2): involved in, ISS

Further genes annotated to more specific terms (10):
ABCA2, ACSL3, CHP1, DGKH, GH1, HTR2A, HTR2B, NR1H4, PDGFA, PLCH2
